CHMP4B (Homo sapiens): relations recorded in MSigDB transcription factor motif sets

CHMP4B has its expression controlled by BACH1; BACH2; HIF1A; HNF4A; JUN; LEF1; NHLH1; PAX2; TCF3; TFAP4; TFCP2; VDR.